# HP_MEGAKARYOCYTE_DYSPLASIA

Organism: Homo sapiens
Source: MSigDB 2026.2.Hs, Human Phenotype Ontology

Megakaryocyte dysplasia. The presence of micro-megakaryocytes, hypo-lobed, or non-lobed nuclei in megakaryocytes of all sizes and multiple, widely-separated nuclei. [PMID:27127725]

Members (8):
GALE, MYH9, MYSM1, NHEJ1, RFWD3, SAMD9, TBXAS1, UBA1

Exact source: HP:0031689
